Organism: Mus musculus
Source: Gene Ontology annotations
Aspect: molecular function
Evidence codes: IBA biological aspect of ancestor; IEA electronic annotation; ISO sequence orthology; ISS sequence or structural similarity

Genes annotated directly (2):
- Rtcb: contributes to, ISO | enables, IEA; ISS; IBA; ISO
- Zbtb8os (zinc finger and BTB domain containing 8 opposite strand): contributes to, ISO

GO term: RNA ligase (GTP) activity
Catalysis of the joining of an RNA with 3'-phosphate or 2',3'-cyclic-phosphate ends to an RNA with 5'-hydroxy ends according to either (i) a 3'-end 3'-phospho-ribonucleotide-RNA + a 5'-end dephospho-ribonucleoside-RNA + GTP = a ribonucleotidyl-ribonucleotide-RNA + diphosphate + GMP; or (ii) a 3'-end 2',3'-cyclophospho-ribonucleotide-RNA + a 5'-end dephospho-ribonucleoside-RNA + GTP + H2O = a ribonucleotidyl-ribonucleotide-RNA + diphosphate + GMP + H+.
Identifier: GO:0170057
Synonyms: 3'-phosphate/5'-hydroxy nucleic acid ligase activity
Parent terms: is a RNA ligase activity
